Organism: Homo sapiens
Source: ChEA3 tissue library, muscle
Content: genes co-expressed with the factor in samples of this tissue

Co-expressed genes (300):
CRYGD, HOXD13, ZIC5, BARHL2, CKMT1B, SPDYC, NKX2-4, ZIC2, RPS2, CKMT1A, RADX, MNX1, MAP7D2, RP5-862P8.2, RBM11, NMU, PDX1, SLAIN1, KLRG2, PRDM13, MAGEB2, HMX2, EXO1, CAMKV, CDC7,
NKX2-2, CDC25A, PARP1, FOXG1, SFTA3, RNF138, RP11-819M15.2, IRS4, RFC5, DMBX1, FOXC1, RP6-24A23.6, FOXB1, DHFR, NKX2-1, DLX4, RPS4X, NUP210, AP000936.1, GFI1, PLAC1, HMGN2, MZT1, FANCI, LBR,
BEX5, EN2, AC007919.18, NUP62CL, H2BW1, RFC3, RRM2P3, GLB1L2, GLA, E2F6P4, CDT1, YWHAE, DUSP9, FOXRED2, HPRT1, ASF1B, CRYGFP, USP1, PRELID1P1, AGK, MAPK8IP2, ALG6, GSTM3P1, RRP1B, NUP205,
RDM1, BLM, SMIM45, RNASEH2A, UTF1, CSNK1E, SMC1A, CDC45, CALCB, NKRF, CD19, HMX1, FANCD2, NCAPD3, BCOR, DTL, NUP133, SCML2, CBY2, AC091654.7, NCAPG2, PYGL, CDC6, SLC27A2, MYBL2,
AD000091.3, DCLRE1A, TP73, ESX1, FANCA, MAD2L1, DARS2, ANKRD34B, SRP9, HEY1, MCM4, CARMIL3, ZBTB33, RP11-746P2.3, GLO1, HAUS6, PRR14, CDK2, RAB6D, ZWINT, HOXD10, EEF1G, LARGE2, RFC2, RPL36A,
BEND4, RAD54L, COCH, HMGN1P35, SYNGR4, E2F2, RUMY4, MCM2, PCNA, SP9, XRCC6, TIMELESS, MIS18A, SNRPB, HDAC1, RBBP7, ZCCHC12, PMAIP1, ERO1B, RHBDL3, BORA, SCML1, GRID2IP, RP11-889L3.4, TMEM106C,
TICRR, INTS14, CCT4, MYT1, RPSA, GLDC, FEN1, PRSS30P, GPR27, SHISA8, PTGES3, MCM3, POU3F2, ZIC3, UPF3B, PRPS1, HNRNPA1, CDCA5, CCDC117, ERCC6L, HMGN2P6, SERBP1, DONSON, RNF40, SLC35B4,
RHOXF1P3, CASP2, GRK6, SPINK2, MAGEB18, NEMP1, GINS1, MCM10, RAD51AP1, PSPC1P2, RUMY2, EDARADD, GEMIN4, C1QBP, ZNF24, RPL39, RRM1, RP11-599J14.2, GMNN, RP11-423H2.1, POLA2, RPA2, RPRD1A, ESPL1, NCAPH,
HMGN2P31, PKMYT1, FAM199X, HBQ1, PPP1R8, TOMM20, CDK1, GPRASP2, CKS1BP3, RHOV, EMX1, HOXA5, RPL7A, SNX10, DDX12P, FBXO5, SEPTIN3, RAC3, HMGN1, PRC1, EME1, ARF1, KRT222, MAP7, TROAP,
RPL4, RP5-1009N12.1, CLPSL2, GTPBP3, GPR180, PRSS16, BRCA1, ZBED10P, NUSAP1, JPT2, RBBP4, MCM7, DEPDC1, RECQL4, SASS6, LIG1, HNRNPA2B1, PAX9, ZNF503, FIGNL1, PHGDH, RUMY1, TUBG1, PABIR2, NUCKS1,
CNOT6, MTFR2, DSN1, RPL8, BEX2, SSRP1, NT5C3B, MCM6, TCOF1, THOC3, CCSAP, TAF5L, C1orf35, HNRNPA1P26, MDC1, FANCG, GART, CENPH, MMD2, DDX11, PSAT1P1, DACH1, RP11-22B23.1, NEIL3, SLC18B1,
YARS1, FOXM1, C9orf40, CSE1L, CDCA7, MSH2, FMR1, GLS2, HOXB9, HASPIN, BIRC5, NDC1, NUP160, LMX1B, CENPU, P2RX2, BARX2, TUBA1B, INTS7, DIS3, UBA2, RP11-659G9.1, NCAPH2, CA8, SFXN1

Transcription factor: NKX2-8 (NK2 homeobox 8)
